Organism: Sus scrofa
Source: Gene Ontology annotations
Aspect: biological process
Evidence codes: IBA biological aspect of ancestor; IEA electronic annotation

Genes annotated directly (2):
- CHEK2 (checkpoint kinase 2): involved in, IBA
- TSNAX (translin associated factor X): involved in, IEA

Further genes annotated to more specific terms (48):
ABRAXAS1, ATF2, ATM, BABAM1, BABAM2, BLM, BRCA1, BRCC3, BRSK1, CCND1, CDKN1A, CHEK1, CLSPN, DONSON, DTL, EME1, EME2, FANCD2, FBXO31, FOXN3, FZR1, HUS1, IER3, MBTPS1, MRE11,
MRNIP, MUS81, NBN, NEK11, NOP53, PLK1, PRKDC, RAD9A, RAD9B, RFWD3, RINT1, RPS27L, SDE2, TAOK1, TAOK2, TAOK3, TICRR, TIMELESS, TIPIN, TOPBP1, TRIM39, UIMC1, WAC

GO term: mitotic DNA damage checkpoint signaling
A signal transduction process involved in mitotic DNA damage checkpoint.
Identifier: GO:0044773
Synonyms: intracellular signaling cascade involved in mitotic DNA damage checkpoint; mitotic DNA damage checkpoint; signal transduction involved in mitotic DNA damage checkpoint
Parent terms: is a DNA damage checkpoint signaling; is a mitotic DNA integrity checkpoint signaling
Child terms with annotated genes: mitotic G2 DNA damage checkpoint signaling (30); mitotic G1 DNA damage checkpoint signaling (7); mitotic intra-S DNA damage checkpoint signaling (13)
